Transcription factor: DKC1 (dyskerin pseudouridine synthase 1)
Species: Homo sapiens
Database: TransmiR v3, ChIP-seq

Level 1: binding at a predicted promoter (8):
- hsa-mir-12136
- hsa-mir-10401
- hsa-mir-10396a
- hsa-mir-3648-1
- hsa-mir-6724-3
- hsa-mir-663a
- hsa-mir-6724-1
- hsa-mir-3648-2

Level 2: binding at a promoter supported by high-throughput data (1):
hsa-mir-4485
